Meleagris gallopavo intermedia: curated Gene Ontology annotations
Source: UniProt-GOA
Evidence codes: IDA direct assay

glutathione transferase activity (molecular function, GO:0004364)
- GSTA1.1 (glutathione transferase): enables, IDA PMID:23613737

cytosol (cellular component, GO:0005829)
- GSTA1.1: located in, IDA (part of liver) PMID:23613737

aflatoxin metabolic process (biological process, GO:0046222)
- GSTA1.1: involved in, IDA PMID:23613737

detoxification (biological process, GO:0098754)
- GSTA1.1: involved in, IDA PMID:23613737
